complement deficiency
Homo sapiens, Harmonizome dataset HPO Gene-Disease Associations

A primary immunodeficiency disease that is the result in a mutation of a gene encoding one of the thirty complement system proteins, produced predominantly in liver, which function to defend against infection and produce inflammation. (Human Disease Ontology, DOID_626)

Link: http://compbio.charite.de/hpoweb/showterm?id=HP:0004431
Set type: phenotype
Association: gene-phenotype associations by mapping disease genes to disease phenotypes
Measurement: association by data aggregation

Genes (15):
C1QA, C1QB, C1QC, C1R, C3, C4A, C5, C6, C7, C8A, C8B, C9, CFD, CFH, CFI
